# PCDHAC2

Organism: Homo sapiens
Source: Harmonizome dataset Pathway Commons Protein-Protein Interactions
Set type: interacting protein
Association: protein-protein associations from low-throughput or high-throughput protein-protein interaction data
Measurement: association by data aggregation

protocadherin alpha subfamily C, 2. This gene is a member of the protocadherin alpha gene cluster, one of three related gene clusters tandemly linked on chromosome five that demonstrate an unusual genomic organization similar to that of B-cell and T-cell receptor gene clusters. The alpha gene cluster is composed of 15 cadherin superfamily genes related to the mouse CNR genes and consists of 13 highly similar and 2 more distantly related coding sequences. The tandem array of 15 N-terminal exons, or variable exons, are followed by downstream C-terminal exons, or constant exons, which are shared by all genes in the cluster. The large, uninterrupted N-terminal exons each encode six cadherin ectodomains while the C-terminal exons encode the cytoplasmic domain. These neural cadherin-like cell adhesion proteins are integral plasma membrane proteins that most likely play a critical role in the establishment and function of specific cell-cell connections in the brain. Alternative splicing has been observed and additional variants have been suggested but their full-length nature has yet to be determined. [provided by RefSeq, Jul 2008] (NCBI Entrez Gene Database, 56134)

Genes (14):
ERBB2, FYN, EGFR, ERBB3, ERBB4, SRC, CSNK2B, CSNK2A1, CTNND2, CSNK2A2, CTNND1, FER, UBC, PTPN1

Link: http://www.ncbi.nlm.nih.gov/gene/56134
